tRNA pseudouridine(55) synthase activity
Gallus gallus, Gene Ontology annotations

Catalysis of the reaction: uridine(55) in tRNA = pseudouridine(55) in tRNA.

Identifier: GO:0160148
Parent terms: is a tRNA pseudouridine synthase activity
Aspect: molecular function
Evidence codes: IBA biological aspect of ancestor; IEA electronic annotation

Genes annotated directly (3):
- A0A8V0ZRA9: enables, IEA
- PUS10 (pseudouridylate synthase 10): enables, IEA; IBA
- TRUB2 (TruB pseudouridine synthase family member 2): enables, IEA
